# polysaccharide digestion

Organism: Homo sapiens
Source: Gene Ontology annotations
Aspect: biological process
Evidence codes: IEA electronic annotation; TAS traceable author statement

The whole of the physical, chemical, and biochemical processes carried out by living organisms to break down ingested polysaccharides into components that may be easily absorbed and directed into metabolism.

Genes annotated directly (4):
- AMY2A (amylase alpha 2A): involved in, TAS
- CHIT1 (chitinase 1): involved in, TAS; IEA
- SI (sucrase-isomaltase): involved in, TAS
- CHIA (chitinase acidic): involved in, TAS; IEA

Identifier: GO:0044245
Parent terms: is a digestion
